# GOBP_RESPONSE_TO_CGMP

Organism: Mus musculus
Source: MSigDB 2026.2.Mm, GO biological process

response to cGMP

Members (10):
- Slc6a4 (solute carrier family 6 (neurotransmitter transporter, serotonin), member 4)
- Npr2 (natriuretic peptide receptor 2)
- Pde3a (phosphodiesterase 3A, cGMP inhibited)
- Acp2 (acid phosphatase 2, lysosomal)
- Tlr7 (toll-like receptor 7)
- Ren1 (renin 1 structural)
- Rapgef2 (Rap guanine nucleotide exchange factor (GEF) 2)
- Hcn4 (hyperpolarization-activated, cyclic nucleotide-gated K+ 4)
- Hcn2 (hyperpolarization-activated, cyclic nucleotide-gated K+ 2)
- Gm45837

Exact source: GO:0070305
